Organism: Candida dubliniensis CD36
Source: Gene Ontology annotations
Aspect: biological process
Evidence codes: IEA electronic annotation

Genes annotated directly (3):
- CD36_05970 (ubiquitin-specific protease): acts upstream of or within, IEA
- ULP1 (Ulp1p): acts upstream of or within, IEA
- YUH2 (Yuh2p): acts upstream of or within, IEA

GO term: protein deneddylation
The removal of a ubiquitin-like protein of the NEDD8 type from a protein.
Identifier: GO:0000338
Parent terms: is a protein modification by small protein removal
